Organism: Macaca mulatta
Source: Gene Ontology annotations
Aspect: biological process
Evidence codes: IBA biological aspect of ancestor; IEA electronic annotation

Genes annotated directly (2):
- PDZD11 (PDZ domain containing 11): involved in, IEA; IBA
- PLEKHA7 (pleckstrin homology domain containing A7): involved in, IBA; IEA

Genes annotated directly: involved in, IEA (6):
ADAM10, ANO6, BAD, GSDMD, P2RX7, TSPAN33

Further genes annotated to more specific terms (9):
- NUP205 (nucleoporin 205)
- FXR1 (FMR1 autosomal homolog 1)
- RTN4 (reticulon 4)
- NUP107 (nucleoporin 107)
- AHCTF1 (AT-hook containing transcription factor 1)
- NUP153 (nucleoporin 153)
- NDC1 (NDC1 transmembrane nucleoporin)
- NUP93 (nucleoporin 93)
- NUP98 (nucleoporin 98 and 96 precursor)

GO term: pore complex assembly
The aggregation, arrangement and bonding together of a set of components to form a pore complex. A pore complex is a small opening in a membrane that allows the passage of liquids and/or gases.
Identifier: GO:0046931
Synonyms: pore biosynthesis; pore formation
Parent terms: is a protein-containing complex assembly
Child terms with annotated genes: nuclear pore complex assembly (9)
